Organism: Homo sapiens
Source: DSigDB
Evidence: PubChem bioassay activity

Targets (3):
- AR (androgen receptor): Potency 26.6032 uM
- ESR1 (estrogen receptor 1): Potency 3.7578 uM; Potency 10.6822 uM; Ratio Potency (uM) 16.9136 uM
- NR3C1 (nuclear receptor subfamily 3 group C member 1): Potency 21.3138 uM; Ratio Potency (uM) 22.1476 uM

Compound: Metipranolol
